Organism: Homo sapiens
Source: Harmonizome dataset JASPAR Predicted Human Transcription Factor Targets 2025
Set type: transcription factor
Association: target gene-transcription factor associations predicted using known transcription factor binding site motifs
Measurement: association by computational motif search

Genes (1199):
SLC39A13-AS1, PYDC5, FGFRL1, SLCO1B1, CT45A8, AKR1C1, UBAP1L, GYPE, EFCAB13, UGT2A2, RGS14, RPL10L, DDC, PRKG1, KRTAP3-2, TMPRSS11F, CLDN18, MAGEC3, POTEB3, RNASE1, RGS18, TRIM40, SLITRK5, ISY1-RAB43, CNGB3,
TMEM202, CTSK, F13B, PITRM1, LGALS3, CYP2C9, TRIQK, PTP4A1, UGT2B15, ZNF778, RHOJ, PMPCB, PDHX, CSF2RA, MRAS, SUN3, OR8G3, OR5F1, TTR, OR52B4, DDI2, H4C15, HTN1, OR6N2, SIDT1,
TRPM1, MEP1A, TRHDE, SPATS2, SLC26A3, H3C7, CABP7, VRK2, AREG, HBS1L, ZBTB10, GUCA1ANB-GUCA1A, GEN1, OR5M1, KRTAP21-1, RNASE3, MYMK, OR51F1, FAR1, OR52L1, XCR1, ZNF479, OR4D1, BOLA2B, CAVIN4,
NPRL2, CD163L1, NPFFR1, MAGEB18, CDH26, TARP, PRKG2, PNKD, LIAS, RPL9, CT45A7, KCNJ2, LINC02268, CIBAR1, LIPF, LILRB1, AGL, PBOV1, DEFB110, SLC22A1, DLAT, TCAP, OR4F17, SPANXA2, HSFX4,
CLEC1B, PRAM1, OR13C4, GAGE12B, SFTPA2, TRIM26, ZNF331, PRSS58, TNMD, CCR5, CSAG2, TMPRSS4, NANOS2, ZNF547, MCMDC2, SCAPER, ARF6, SYT4, OR51A2, IL17F, CPE, IAPP, NT5C1B-RDH14, ABCD2, SPATA9,
MYH15, SPTLC3, DYRK3, KRTAP19-2, KCNMB3, KDM3A, ADGRG4, ADGRE2, UBA5, ZNF431, OR51B2, HTN3, ZNF543, REP15, KRT34, TRIM59, BPY2C, MACC1, ZSCAN16, KRTAP22-2, CNTNAP2, CEP83, SUMF2, FAM13B, GTF2H2C,
OR56B2, TLR3, KLK1, OR2F1, FIGN, ISG20, CHRNA6, ANKDD1B, LRRN3, STATH, CCDC112, ZNF658, MTMR1, POLA1, FBF1, RGS20, COBLL1, MMRN1, RAB14, C1QTNF7, OR2T5, KCNA2, SLC30A10, MRPL50, SLC2A11,
ERMN, SPINK14, VXN, OR10J4, TMEM260, SMIM20, FCF1, AREL1, PODXL2, OR1J1, TMEM209, AKR1C3, SETD4, NAALADL1, POU1F1, LCE7A, HTATIP2, ADGRG7, ADH7, TGIF1, GNE, AMTN, TLR10, PCDHA10, VGLL1,
RAD51D, FNDC8, IFNA16, S1PR1, BLID, DAG1, SERPINB11, GLYATL2, OR5AS1, ICE1, MOGAT2, TSHB, TIFAB, DNAJB7, RTL3, GKAP1, FABP4, NFIA, SPDYE8, LRRC8D, ZNF738, KCNS3, OR4M2B, P2RY14, C1QTNF9B,
MLLT10, RTF1, SSR4, IMPG1, RHOH, CPA4, SMTNL2, TRO, LRRC19, BEST1, SPADH, SIGLEC12, NTNG2, OR9H1, VWA5B1, CTNNAL1, GABRR3, IGFN1, ERP27, HSD3B2, KRTAP11-1, ANKRD13A, OR1Q1, OR4F15, KRCC1,
SPAG16, ADAD2, OR8J3, SH3BP5, TTC8, SPATA31E1, HHLA1, OR4N4, VTA1, TLR7, FAM170B, SNTG1, CA3, NEB, ZNF708, IL7R, CSNK2A3, UBN2, SERTM2, OR5AU1, RIPPLY1, DUSP13B, OR14K1, CYB561D2, ASIC1,
HSF2, CLEC6A, SPEF1, DPEP1, THSD4, ZNF354A, OR4N4C, CCNDBP1, DKK2, HSFX3, TRIM6-TRIM34, GGT5, OR2B2, SDAD1, PCDHB10, MRPL43, CKMT1A, CKMT1B, MICAL1, GK3, OR8K1, OR4N2, C2CD2L, TBATA, CCDC179,
CNGA2, SLC6A2, CLCA1, PGM2, MPG, ANKFN1, ACTL7A, TSPAN19, LRRIQ1, GTPBP6, RNASE2, SNX20, SOAT2, NME9, OR10AD1, SEPSECS, CERCAM, GSDMB, TLX1, NOL6, GYPB, PRKAA2, PLPP3, THBS1, CPNE6,
ASB14, OR5AC2, GPRIN3, CD2AP, BFSP2, FAM209B, PPL, MUCL1, TPH2, LRP5, PWP1, OR1L6, CST7, DNAH1, SLC4A8, GLRX5, HTR3B, RNF128, RNF133, OR2G2, BPIFB4, CCDC180, ABCB8, FOLR3, FAM236A,
TEX29, NME7, H2BC4, EFCAB8, MAS1L, SPNS1, RBL1, AGR2, HTR5A, SFTPB, IGBP1, ASIC4, SPANXA1, PHACTR2, PSG8, CRIPT, GNG14, PLA2G2F, TNFSF8, TMEM213, NXPE3, CXCL8, LRRC34, CYTIP, SPRR2B,
FAM89B, SLC39A10, TPM3, FBN2, AGBL5, MTHFD1L, ITM2C, MSR1, STK31, DNAJC12, OR8S1, BNIP3L, PYHIN1, FGL2, DEFB107B, PECAM1, DEFB104A, NGLY1, TECPR1, UTP6, ATP6V1G3, KCNJ5, RGS21, AOC1, CCR1,
PPP1R21, PDXP, TRPV6, PLS1, ZCCHC13, PDE1A, HDGFL1, WFDC9, DAZL, CDKN1B, PDCL2, ARID1B, LECT2, MRGPRE, CBR3, ZNF491, IL22RA2, ABCB4, DEPTOR, ZSCAN4, N4BP3, PIGQ, NHLRC4, XRCC4, PRAMEF19,
ZKSCAN7, ZP2, TMEM144, DDX18, OR8B3, TMEM51, TNIP1, ARHGAP18, WDR36, HEPACAM2, TEX44, OR52A5, CHMP4C, PI15, MACIR, LYVE1, SEC16B, CILP, FRMPD4, NEU3, PRPS1L1, ANKS4B, BTNL8, NLRP8, JCHAIN,
PIMREG, TMEM45A, CXCL10, FAM217A, BCR, ELOF1, RGPD5, LIMD1, FAF2, TMC2, OLFML3, SPMIP5, RAB39B, OR4E2, LMO3, OR13C5, THADA, LRRC17, OR4D6, UGT2B10, RCAN2, ASAH2, HIF1AN, SERPINA12, TNN,
KIAA0408, LNC-LBCS, ENPP6, GALNT5, MAML3, CSF2RB, GRAP, EIF2S3B, SLC25A46, GET1, ANTXR2, IDH3B, MIPEP, RASSF4, SPON1, NOL8, FBXW8, SPRY3, OR13A1, EPX, SLC16A9, GLRA2, OR1J4, NAT8, PWWP3B,
PSMC2, PSD4, SAP30, NKAPL, FATE1, RINL, GPAT2, PSMG4, ZNF358, MRAP2, CEMIP2, GLYATL3, NRSN1, USP17L10, OR9I1, TMCO2, PDPK1, PPP2CB, EIF2B5, A4GNT, KLHL10, MINAR2, HMGB4, CCKAR, RAB2B,
ADGRB2, USP8, TRIT1, LRRFIP2, LRRC74A, ANGEL1, APOH, HS3ST3B1, MRLN, OR6C4, EMCN, KRTAP4-4, GNRH2, SLC35A1, HESX1, APPL1, NCK2, NANOS1, PGAP1, SPIC, CYP2C8, CALR, OR11H1, OR11H12, CREBRF,
CLEC4G, MPZ, SLC9C2, JRK, OR7A17, GGA2, VDAC3, SMARCA2, KLHL31, CHRM5, DCN, HSD17B13, KLF18, ING3, SMIM13, CCDC157, MAP2K4, PSMB2, PCDHA11, TIMM50, ASB17, OR10D3, MKRN2OS, FGF12, SAP18,
SSR3, PHYHD1, CYB5D2, RSAD1, CCL15, GALNT17, WFDC3, DNTTIP1, NLRP12, BPY2B, BPY2, FOXR2, DUSP28, TMEM184A, RHAG, GPR52, OR52B2, USP40, ZFYVE19, PRSS51, SYNPR, GULP1, ANKH, OR13D1, BUB1B-PAK6,
TMEM236, WDR7, DEFB125, POTEA, CD101, PLAU, OTOP2, USH1G, ELP5, CEP152, TMEM69, GPBP1L1, GTPBP8, USH2A, KYNU, ARL11, TRIM27, BHLHE22, PCDHGA5, PPIG, CXXC1, AP4S1, ZNF548, RHOF, TCAIM,
B3GALT5, GCC1, CCDC125, PRCP, RNF41, STX12, CT45A10, ATG13, IFT81, PTTG2, AQP3, ATAD2, NTAQ1, PLOD2, IFNA5, E2F6, NQO2, VCX, FOXO4, MBNL2, CFAP299, CC2D2A, SLCO2A1, LYPD8, CCM2,
TMED10, OR4D10, DOK3, IFNA8, SLC17A4, TOX4, WNT16, HEMGN, CCDC196, KRTAP19-3, MOB4, NUGGC, DGKB, CD163, DEF6, CPA2, TNPO1, BNIP1, PHTF2, OR7G3, PLEKHM2, GDA, TCF7L2, S100A4, S100A3,
TAB3, OR6Y1, SLC19A1, NLRC4, PDE6H, OR8B2, PM20D1, RCBTB2, CYB5R5, TM4SF1, TMEM176A, RTL9, CELA1, FSHB, GM2A, OR7C1, KCNJ9, CRYBA1, REM2, FMC1-LUC7L2, TTC14, KRT33B, SPATA7, CENPH, TAAR5,
CFH, ADARB1, OR2B8, ZNF800, GATA4, VIT, OR2L3, BLMH, APELA, C1D, SLC51A, ZDHHC19, ABLIM3, DEFB119, SMIM42, TRIM49D2, IFIT3, FAM216B, DNAH9, EXOC3L2, SPIN2A, YKT6, TAAR1, C1QTNF4, BCL2L15,
ASB18, PACRGL, IL12RB2, SPDL1, TCEAL2, APOBEC2, DEFB134, STRIT1, FPR3, OR7A10, CD48, PRR23D2, CLDN12, RNF138, F2RL2, BIRC3, NMBR, FAM110D, KLRF1, FGFBP2, OR5T1, NOMO3, NOMO1, CCDC54, FOXB1,
EPG5, IQCJ-SCHIP1, TMEM169, CD3E, CTSV, FZD1, CLCNKA, EYS, SWT1, P2RY10, ADAMDEC1, STAMBPL1, CXXC5, TEDDM1, OR2B3, NUTM2D, NUTM2B, NUTM2A, RAPGEFL1, MAP7D3, PRSS2, ELMOD2, ANKRD37, TBL1XR1, TRMU,
TCEAL6, IRAG1, CNDP1, PRSS37, OR13J1, KLK14, LBP, NUDT13, VWA5A, GREM1, OR5L2, PARP9, MS4A2, CDADC1, CNTFR, B4GALT3, FBXL22, LUZP2, RIPK2, TRPC6, HSD17B4, FABP1, NXNL1, IL22, SCHIP1,
METAP2, KRTAP5-10, BRMS1L, BET1, PLEKHG5, TRIM5, ADGRL4, KRTAP13-1, G6PC2, AZGP1, TAS2R60, ACOX2, TAAR9, PGAM2, METTL23, SLC4A4, ARMCX5, PYDC2, SMOC2, MINDY4, TYRO3, ZNF514, ZNF2, OR2M3, NELL2,
KLHL28, EIF3F, HHATL, DCANP1, OR11H6, TMEM145, LGALS14, NR5A2, IL36G, MUC19, CMAS, MKRN3, ST3GAL4, LDB2, RPL36A-HNRNPH2, BTK, RPL36A, CHRND, SMIM30, TMEM139, TEK, BAAT, TMEM117, PRKAG3, SERPINA2,
CSF1R, KCNJ18, ELMOD3, RETSAT, TERF1, SCYGR4, TMT1B, OR7E24, HMGCS2, ZNF536, IFIT1B, MAPK7, TATDN1, RNASE7, OPN1MW3, SLC43A3, DDX1, DDX24, IFI27L1, EEF1AKMT4-ECE2, SMIM29, LHFPL1, SYNGAP1, ZACN, KRTAP9-3,
SSX4, TFF1, RTP2, MEST, TESPA1, OR5AP2, NACAD, TCEAL7, CT45A5, SLC22A9, TUBAL3, LUM, OSBPL2, BMP2, OR4X1, NUP107, SLC14A2, DUSP22, EHBP1, CEP85L, RAD54L2, S100A9, ABCB5, SMIM35, DIO2,
PYROXD2, KRTAP9-1, OR5D13, CRACD, CCT8, OR2T34, ANKRD22, INPP5D, SEMA3E, IL38, TTC29, OR10Z1, SH3BGRL, HMGN5, CALHM5, IFNA21, IFNA4, IFNA17, DEFB116, HPGDS, INPP1, CD2, ST6GALNAC6, FEM1B, PSMB9,
ERLN, TSR3, GNPTG, KCNIP2, WDR41, ABCG2, CD38, GFRA1, KASH5, ANKRD20A1, MRPS11, MRPL46, CFAP97D1, PLCB1, CRTAM, CCAR1, SCPEP1, OR2T6, HLA-G, C1GALT1C1, GPR158, NLRP2B, ZNF473, FGGY, SYTL5,
EPCIP, PALD1, SIMC1, TMEM232, ARMCX3, NUBPL, AEBP1, FOXN1, CD300LD, ZNF257, SLC38A1, TGM3, CFAP107, OR2M2, OR2L5, FAM133A, KCNS2, OR5K1, AGXT, PPARGC1A, SIRPA, RIPOR3, IFNA10, DNAAF4, OR2M4,
MAB21L3, POU2F3, SLC4A1AP, SLC3A2, SERPINI2, IL18RAP, SWSAP1, UGT2B11, MYOCD, NEUROD2, OTOL1, MEOX1, MSI2, AURKC, MOGAT3, MX2, C1QA, PARP15, ZFP2, ARHGEF26, DEFB118, NUDT19, CFAP68, PGM1, ABRACL,
BPIFB1, ZNF662, FNIP2, KPRP, LAIR2, IQCJ, ZBTB38, OR56A3, ZNF396, RPL21, ZPBP, OR1F1, SORBS2, VNN1, ADAMTS6, CYP2A7, ZKSCAN8, SLC18A2, MRAP, GEMIN4, CRNKL1, OR52E2, FAM174A, TOMT, LYG2,
CD44, STRA8, DMTF1, RFT1, APOF, POLR1D, SPARCL1, SLC6A18, GAP43, NCS1, MAP2K5-DT, CPB1, ZNF404, SLAMF9, IFITM1, CAPN11, PCDHGB2, SPC24, FBXO22, GEMIN8, RPS4X, ZFHX3, TRIM23, MUSK, UPK1B,
CYP2C19, TFDP2, ZNF761, RTP1, OR9K2, KRTAP10-7, BCO1, FCRLB, LCE1A, KRTAP9-4, TMEM244, PAPPA2, ZNF750, DEFA6, GPR12, LACTBL1, TRPC1, NHLH2, PLSCR5, MOCS2, ANK2, SP8, BRIX1, ATP6V1G2, BASP1,
SPANXN5, SPANXD, NDUFA9, AKAP3, CCR5AS, PHKG1, OCLN, RPRD2, CENPW, OR2T12, BEST4, ESYT3, HIVEP2, HSFX2, SH2B3, ERC2, MIS18BP1, OR52N1, EPB41, PCDHA1, TAAR6, PRPF39, OR52B6, ESR2, PTK7,
NCKAP1L, OR10G6, SYNGR3, VIL1, PPT2, TAS2R39, CROCC, KRTAP4-11, SLC18A3, FAM236C, SRFBP1, PSKH1, PRR5L, VPS72, SLC10A5, SSX2B, PKMYT1, PCIF1, ZNF654, FMNL2, STC2, TSPAN33, OSTC, ERCC1, USP18,
AP2M1, NMS, OR6S1, CXCR6, OR51G2, TBC1D3I, PRKAG1, POLI, KRT10, OR5I1, CDH19, PSPN, STAP1, RBM47, UBA1, RPL10A, PXYLP1, TOP3B, TNFAIP2, MAPRE2, CAPN12, LRRIQ4, PVALB, PRDM11, SMR3A,
PRR20E, COX7A2, OR6C3, GRAMD2B, OLIG1, ETS2, EPC2, USP20, BLZF1, HDAC3, RELL2, H2AC11, OTOGL, AMELX, TMEM72, FRMD7, TMEM238L, THOP1, LASP1NB, RGL4, PHOX2B, CABLES2, CLCN4, ADORA2A, MACROH2A2,
OR8K5, FSIP1, IGLL1, SPSB4, PGPEP1, EXOC3L4, SPRR5, ZNF639, CRELD1, AP1AR, REXO2, ZNF33B, BAALC, RRAD, TFAP2B, CCDC32, POGK, GNL3L, SH2D3C, OLFML2B, TCHH, CYP4F3, ZFHX2, THTPA

Gene list: ATOH7
atonal homolog 7 (Drosophila). This intronless gene encodes a member of the basic helix-loop-helix family of transcription factors, with similarity to Drosophila atonal gene that controls photoreceptor development. Studies in mice suggest that this gene plays a central role in retinal ganglion cell and optic nerve formation. Mutations in this gene are associated with nonsyndromic congenital retinal nonattachment. [provided by RefSeq, Dec 2011] (NCBI Entrez Gene Database, 220202)
Link: https://ncbi.nlm.nih.gov/gene/220202
